# Paqr6

Organism: Mus musculus
Source: miEAA, NPInter mature

microRNAs (20):
mmu-miR-140-5p mmu-miR-149-5p mmu-miR-18a-5p mmu-miR-18b-5p mmu-miR-25-3p mmu-miR-32-5p mmu-miR-320-3p mmu-miR-329-3p mmu-miR-338-3p mmu-miR-346-5p mmu-miR-362-5p mmu-miR-363-3p mmu-miR-367-3p mmu-miR-532-5p mmu-miR-6339 mmu-miR-6386 mmu-miR-682 mmu-miR-876-5p mmu-miR-92a-3p mmu-miR-92b-3p
